normal protein level during cellular response to hypoxia
Schizosaccharomyces pombe, PomBase single-locus phenotype annotations

A cell phenotype observed in the vegetative growth phase of the life cycle in which the amount of protein measured in a cell during a cellular response to hypoxia is normal (i.e. indistinguishable from wild type). Total protein or a specific protein may be affected.

Identifier: FYPO:0001258
Synonyms: normal protein level during cellular response to hyperoxic stress; normal protein level during cellular response to hypoxia during vegetative growth; normal protein level during cellular response to increased oxygen tension
Parent terms: is a normal protein level during vegetative growth

Genes whose perturbation gives this phenotype (2):
- ofd2 (2-oxoglutarate-Fe(2+) oxygenase superfamily protein Ofd2): ofd2-H132A (amino_acid_mutation, Not assayed or wild type, Western blot assay) PMID:22235339
- ofd1 (2-oxoglutarate and Fe(2+) dioxygenase domain-containing protein 1): ofd1delta (deletion, Western blot assay) PMID:29083304
